# U4 snRNA 3'-end processing

Organism: Rattus norvegicus
Source: Gene Ontology annotations
Aspect: biological process
Evidence codes: IBA biological aspect of ancestor

Any process involved in forming the mature 3' end of a U4 snRNA molecule.

Genes annotated directly: involved in, IBA (6):
- Exosc2 (exosome component 2)
- Exosc3 (exosome component 3)
- Exosc4 (exosome component 4)
- Exosc6 (exosome component 6)
- Exosc8 (exosome component 8)
- Exosc9 (exosome component 9)

Identifier: GO:0034475
Synonyms: U4 snRNA 3' end processing
Parent terms: is a snRNA 3'-end processing
